GO term: spermidine synthase activity
Species: Caenorhabditis elegans
Database: Gene Ontology annotations
Description: Catalysis of the reaction: S-adenosylmethioninamine + putrescine = 5'-methylthioadenosine + spermidine.
Identifier: GO:0004766
Parent terms: is a transferase activity, transferring alkyl or aryl (other than methyl) groups
Aspect: molecular function
Evidence codes: IBA biological aspect of ancestor

Genes annotated directly (1):
- spds-1 (PABS domain-containing protein): enables, IBA
